# Decreased glucosephosphate isomerase level

Organism: Homo sapiens
Source: Human Phenotype Ontology gene annotations

A decreased level of glucose-6-phosphate isomerase.

Genes with this phenotype in their diseases (1):
- GPI (glucose-6-phosphate isomerase): hemolytic anemia due to glucophosphate isomerase deficiency (OMIM:613470); Hemolytic anemia due to glucophosphate isomerase deficiency (ORPHA:712, frequent)

Identifier: HP:0003568
Synonyms: Decreased glucose phosphate isomerase activity; Glucosephosphate isomerase deficiency; Phosphohexose isomerase deficiency
Parent terms: is a Abnormal circulating enzyme concentration or activity
